Organism: Schizosaccharomyces pombe
Source: PomBase single-locus phenotype annotations

Genes whose perturbation gives this phenotype (1):
- ypt4 (GTPase Ypt4): ypt4delta (deletion, microscopy) PMID:28944093

Phenotype: large vacuoles present following cellular hypotonic response
A physical cellular phenotype observed in the vegetative growth phase of the life cycle in which vacuoles are larger than normal after a cell has been subjected to hypotonic osmotic stress. Normally, vacuoles enlarge during hypotonic stress, and return to the original smaller size when the stress is relieved, either due to shrinking or fission.
Identifier: FYPO:0006265
Synonyms: enlarged vacuoles present following cellular hypotonic response; large vacuoles present during recovery from cellular hypotonic response; large vacuoles present following cellular hypotonic response during vegetative growth; large vacuoles present following hypotonic stress
Parent terms: is a large vacuoles during vegetative growth
